Organism: Drosophila melanogaster
Source: FlyEnrichr library GO Biological Process GeneRIF
Set type: genes linked to the term through PubMed papers that mention both

Genes (13):
- polo (polo)
- sau (sauron)
- Ran (Ran)
- Amph (Amphiphysin)
- Cog7 (Component of oligomeric golgi complex 7)
- Rab1 (Rab1)
- Strn-Mlck (Stretchin-Mlck)
- Rala (Ras-like protein A)
- pnut (peanut)
- nuf (nuclear fallout)
- Plc21C (Phospholipase C at 21C)
- Rop (Ras opposite)
- scra (scraps)

Gene set: cleavage furrow ingression (GO:0036090)
